# Type 1 collagen overmodification

Organism: Homo sapiens
Source: Human Phenotype Ontology gene annotations

Genes with this phenotype in their diseases (1):
- P3H1 (prolyl 3-hydroxylase 1): osteogenesis imperfecta type 8 (OMIM:610915)

Identifier: HP:0003784
Parent terms: is a Abnormal bone collagen fibril morphology
